GOBP_PYRIMIDINE_DEOXYRIBONUCLEOSIDE_MONOPHOSPHATE_METABOLIC_PROCESS
Homo sapiens, MSigDB 2026.2.Hs, GO biological process

pyrimidine deoxyribonucleoside monophosphate metabolic process

Exact source: GO:0009176

Members (18):
- UPB1 (beta-ureidopropionase 1)
- RRM1 (ribonucleotide reductase catalytic subunit M1)
- TK1 (thymidine kinase 1)
- DCTD (dCMP deaminase)
- DPYS (dihydropyrimidinase)
- NT5M (5',3'-nucleotidase, mitochondrial)
- NT5C (5', 3'-nucleotidase, cytosolic)
- DUT (deoxyuridine triphosphatase)
- LINC03106 (long independently transcribed non-coding RNA 3106)
- DPYD (dihydropyrimidine dehydrogenase)
- TYMP (thymidine phosphorylase)
- UPP2 (uridine phosphorylase 2)
- TYMS (thymidylate synthetase)
- SHMT1 (serine hydroxymethyltransferase 1)
- NT5C3A (5'-nucleotidase, cytosolic IIIA)
- CDA (cytidine deaminase)
- RRM2 (ribonucleotide reductase regulatory subunit M2)
- UPP1 (uridine phosphorylase 1)
